Gene list: regulation of homophilic cell adhesion (GO:1903385)
Species: Danio rerio
Database: FishEnrichr library GO Biological Process GeneRIF Predicted zscore
Set type: genes predicted for the term from their co-expression with genes already linked to it

Genes (90):
nppa, efemp2a, tnnt2a, vdac2, otx2b, slc1a2b, gsk3ba, zbtb4, pitx3, greb1, fezf2, mef2ca, atp6v0ca, sulf2a, smad1, akt2, jam3b, yap1, lamb1a, gli2b, rock2a, foxc1a, zbtb16a, igf2bp1, arhgap1,
shox, fus, gli2a, tox, tfap2a, fbn3, dtnba, maptb, pax6b, qkia, fn1a, rab11a, meox1, mdka, ewsr1a, notch3, chd5, naca, myo18ab, dag1, cdon, col18a1a, nr2f2, unc45b, sptan1,
lama1, gata5, mmp15a, inppl1a, nr2f1a, ldb3a, neurog1, epha4a, zeb1b, sox9a, six3b, top2b, cntn1b, gas6, boc, gli1, isl2a, gbx2, tbx20, plod1a, en2a, dld, hoxd4a, dla, dusp6,
nkx6-2, col4a5, vsx2, slc6a9, hspb7, mmp15b, alcama, robo2, myh10, ndrg4, meis1b, tpm4a, fgfr2, macf1a, col4a6
